Organism: Gallus gallus
Source: miRDB v6.0
Method: targets predicted by MirTarget, scored from 50 to 100; a score above 80 is most likely real

Predicted targets, score 80 to 90 (53):
ANXA8L1, ARHGEF38, ASIC5, AURKB, B3GNT5, BEND2, C1QL3, C8orf37, CAPS2, CCDC39, CD226, CDCP1, CSF2RA, EBF3, EIF2AK2, ENAH, EPHX1, FBRSL1, FER, FSTL4, GPR180, H3C38, HRH3, HSD17B12, IL1RL2,
INCENP, IPPK, KPNA2, KRT23, LCT, MMRN1, MRGPRH, NDUFS4, PLEKHF1, PPIL3, PRR16, PXDN, R3HDM1, RORA, SCUBE1, SLC10A7, SLC22A15L, SLC30A7, SLC6A19, SLCO1B1, SPTSSA, THSD1, UHRF1, UNC79, WDR81,
YWHAH, ZC3H12B, ZFYVE26

Predicted targets, score 90 to 100 (13):
AP3S1 ATXN2 BACH1 CCDC59 CSNK1D DNM3 E2F5 FKBP14 IQGAP1 LOC428335 MIA2 PDS5B SLITRK4

Transcript models since retired from RefSeq, score 80 or more (33):
XM_015285341, XM_015283610, XM_015289538, XM_015292427, XM_015291415, XM_015277815, XM_015279004, XM_004940462, XM_416915, XM_015278887, XM_015276601, XM_015289027, XM_015296671, XM_015275981, XM_015277812, XM_015283106, XM_015274682, XM_015285343, XM_015278888, XM_015289023, XM_015278889, XM_015289911, XM_015293990, XM_015289832, XM_422137,
XM_015285688, XM_015289907, XM_415943, XM_015291416, XM_015275671, XM_015277811, XM_015293994, XM_004944207

microRNA: gga-miR-6628-3p
